dicarboxylic acid metabolic process (GO:0043648)
Mus musculus, miEAA, GO Annotations indirect mature

microRNAs (1):
mmu-miR-340-5p
